# lineages

Organism: Homo sapiens
Source: Harmonizome dataset GeneRIF Biological Term Annotations
Set type: biological term
Association: gene-biological term associations from literature-supported statements describing functions of genes
Measurement: association by literature curation

Genes (86):
ABL1, ABO, AHI1, AIF1, APOBEC3G, ATXN3, BCR, CD14, CD300E, CD7, CEBPA, CLC, COMT, CREBBP, CSF2, CTNNB1, CX3CR1, DIAPH1, DYRK1A, ENAM, ENG, ESR1, ESR2, FADD, FCGBP,
FCGR2A, FOXO4, FOXP3, FUT4, HHEX, HLA-G, HMGA1, HMGA2, ID2, IFNG, IHH, IKBKE, JAK2, KIR3DL1, KIT, LGALS3, LGALS9, LILRB1, LMX1A, LTA, MME, NANOG, NFKB1, NGFR, NKX2-2,
OLIG2, P2RX7, PHOX2B, PIGA, PIK3C2B, POSTN, POU5F1, PPARG, PPP3R1, PRG4, PRNP, REST, SDC2, SF3B1, SH2D1A, SHH, SLC4A1, SOX2, SP1, SP3, SPATA16, SPI1, STAT1, STAT3, TAL1,
TERT, TGFB1, TLX2, TMTC3, TNF, TNFSF10, TPBG, TRIM24, TSLP, VPREB1, ZBTB7A
